negative regulation of intracellular signal transduction (GO:1902532)
Danio rerio, FishEnrichr library GO Biological Process 2018

Set type: genes annotated to a Gene Ontology biological process

Genes (41):
- ajuba (ajuba LIM protein)
- akt1s1 (AKT1 substrate 1 (proline-rich))
- aplnra (apelin receptor a)
- aplnrb (apelin receptor b)
- bcl2a (BCL2 apoptosis regulator a)
- bcl2b (BCL2 apoptosis regulator b)
- bcl2l1 (BCL2 like 1)
- chuk (component of inhibitor of nuclear factor kappa B kinase complex)
- depdc5 (DEP domain containing 5, GATOR1 subcomplex subunit)
- grk5l (G protein-coupled receptor kinase 5 like)
- inpp5ka (inositol polyphosphate-5-phosphatase Ka)
- inpp5kb (inositol polyphosphate-5-phosphatase Kb)
- limd1a (LIM domain containing 1a)
- mcl1a (MCL1 apoptosis regulator, BCL2 family member a)
- mcl1b (MCL1 apoptosis regulator, BCL2 family member b)
- nim1ka (NIM1 serine/threonine protein kinase a)
- nprl2 (NPR2 like, GATOR1 complex subunit)
- nprl3 (NPR3-like, GATOR1 complex subunit)
- otud7b (OTU deubiquitinase 7B)
- pebp1 (phosphatidylethanolamine binding protein 1)
- phlda3 (pleckstrin homology-like domain, family A, member 3)
- ppef2a (protein phosphatase with EF-hand domain 2a)
- ppifb (peptidylprolyl isomerase Fb)
- prex1 (phosphatidylinositol-3,4,5-trisphosphate-dependent Rac exchange factor 1)
- prex2 (phosphatidylinositol-3,4,5-trisphosphate-dependent Rac exchange factor 2)
- prkaa1 (protein kinase, AMP-activated, alpha 1 catalytic subunit)
- sh3bp4a (SH3-domain binding protein 4a)
- si:ch211-22d5
- si:dkey-37f18
- sik1 (salt-inducible kinase 1)
- sik2a (salt-inducible kinase 2a)
- sik2b (salt-inducible kinase 2b)
- src (SRC proto-oncogene, non-receptor tyrosine kinase)
- tbc1d7 (TBC1 domain family, member 7)
- tnfaip8l1 (tumor necrosis factor, alpha-induced protein 8-like 1)
- tp53bp2a (tumor protein p53 binding protein, 2a)
- tp53bp2b (tumor protein p53 binding protein, 2b)
- tsc1a (TSC complex subunit 1a)
- tsc1b (TSC complex subunit 1b)
- tsc2 (TSC complex subunit 2)
- wtip (WT1 interacting protein)
